# SP4 (Sp4 transcription factor)

Organism: Homo sapiens
Source: RegNetwork

Targets (18):
FGFR3, ABCA2, GPD2, E2F1, RELA, NFKB1, BIRC5, MAOB, CCND1, SP1, ERBB2, ASS1, KDR, GABRA4, YY1, ZBTB7A, CDKN1A, PDE6B
